Organism: Homo sapiens
Source: Human Phenotype Ontology gene annotations

Genes with this phenotype in their diseases (5):
- CFI (complement factor I): complement factor I deficiency (OMIM:610984, 3/3)
- CFHR3 (complement factor H related 3): hemolytic uremic syndrome, atypical, susceptibility to, 1 (OMIM:235400)
- CFH (complement factor H): hemolytic uremic syndrome, atypical, susceptibility to, 1 (OMIM:235400)
- CFHR1 (complement factor H related 1): hemolytic uremic syndrome, atypical, susceptibility to, 1 (OMIM:235400)
- C1QA (complement C1q A chain): C1Q deficiency (OMIM:613652)

Phenotype: Decreased circulating complement factor I concentration
Concentration of the complement component factor I in the blood circulation below the lower limit of normal.
Identifier: HP:0005356
Synonyms: Decreased serum complement factor I
Parent terms: is a Reduced circulating complement concentration
